podosome
Sus scrofa, Gene Ontology annotations

An actin-rich adhesion structure characterized by formation upon cell substrate contact and localization at the substrate-attached part of the cell, contain an F-actin-rich core surrounded by a ring structure containing proteins such as vinculin and talin, and have a diameter of 0.5 mm.

Identifier: GO:0002102
Parent terms: is a actin-based cell projection
Aspect: cellular component
Evidence codes: IBA biological aspect of ancestor; IEA electronic annotation

Genes annotated directly (4):
- ASAP1 (ArfGAP with SH3 domain, ankyrin repeat and PH domain 1): is active in, IBA
- BIN2 (bridging integrator 2): is active in, IBA | located in, IEA
- CD2AP (CD2 associated protein): is active in, IEA
- LPXN (leupaxin): is active in, IBA | located in, IEA

Genes annotated directly: located in, IEA (27):
- DBNL (drebrin like)
- HNRNPK (heterogeneous nuclear ribonucleoprotein K)
- KIF9 (kinesin family member 9)
- ADAM8 (ADAM metallopeptidase domain 8)
- SH3PXD2B (SH3 and PX domains 2B)
- SH3PXD2A (SH3 and PX domains 2A)
- PHLDB2 (pleckstrin homology like domain family B member 2)
- SH3GL1 (SH3 domain containing GRB2 like 1, endophilin A2)
- PTPN12 (protein tyrosine phosphatase non-receptor type 12)
- VCL (vinculin)
- PLEC (plectin)
- DOCK5 (dedicator of cytokinesis 5)
- A0A5G2QV38
- SCIN (scinderin)
- CTTN (cortactin)
- PALLD (palladin, cytoskeletal associated protein)
- AMOTL2 (angiomotin like 2)
- ARHGEF2 (Rho/Rac guanine nucleotide exchange factor 2)
- SVIL (supervillin)
- AFAP1L1 (actin filament associated protein 1 like 1)
- DNM3 (dynamin 3)
- SRC (SRC proto-oncogene, non-receptor tyrosine kinase)
- FERMT3 (FERM domain containing kindlin 3)
- VCAM1 (vascular cell adhesion molecule 1)
- DNM2 (dynamin 2)
- FLII (FLII actin remodeling protein)
- ARAP1 (ArfGAP with RhoGAP domain, ankyrin repeat and PH domain 1)
